# Ganglioside GD1a (d18:0/24:1(15Z))

Organism: Homo sapiens
Source: Harmonizome dataset HMDB Metabolites of Enzymes
Set type: metabolite
Association: protein-metabolite associations by manual literature curation
Measurement: association by literature curation

Genes (39):
B3GALT5, B3GNT5, CD1A, CD1B, CD1C, CD1D, CD1E, CPTP, GBA2, GBGT1, GLTP, GLTPD2, GM2A, GPAA1, LBP, NPC2, PIGA, PIGB, PIGC, PIGF, PIGG, PIGH, PIGK, PIGL, PIGM,
PIGN, PIGO, PIGP, PIGQ, PIGS, PIGT, PIGU, PIGV, PIGW, PIGX, PIGY, PIGZ, PLEKHA8, PLEKHA8P1

Link: http://www.hmdb.ca/metabolites/HMDB11788
